Disease: autosomal recessive nonsyndromic deafness 84A
Species: Xenopus tropicalis
Database: Alliance of Genome Resources disease annotations
Description: An autosomal recessive nonsyndromic deafness that is characterized by prelingual onset with moderate to profound, progressive hearing loss and has material basis in mutation in the PTPRQ gene on chromosome 12q21.
Identifier: DOID:0110529
Synonyms: autosomal recessive deafness 84; autosomal recessive deafness 84A; AUTOSOMAL RECESSIVE NONSYNDROMIC HEARING LOSS 84A; DEAFNESS, AUTOSOMAL RECESSIVE 84A, WITH VESTIBULAR DYSFUNCTION; DFNB84; DFNB84A
Parent terms: is a autosomal recessive nonsyndromic deafness
Evidence codes: IEA electronic annotation

Associated genes (1):
- ptprq (protein tyrosine phosphatase receptor type Q): implicated via orthology, IEA based on PTPRQ (Hsa)
